# TG(24:0/20:3n6/24:0)

Organism: Homo sapiens
Source: Harmonizome dataset HMDB Metabolites of Enzymes
Set type: metabolite
Association: protein-metabolite associations by manual literature curation
Measurement: association by literature curation

Genes (34):
- APOA1 (apolipoprotein A1)
- APOA4 (apolipoprotein A4)
- APOA5 (apolipoprotein A5)
- APOB (apolipoprotein B)
- APOC3 (apolipoprotein C3)
- APOE (apolipoprotein E)
- CD36 (CD36 molecule (CD36 blood group))
- CEL (carboxyl ester lipase)
- CES1 (carboxylesterase 1)
- CETP (cholesteryl ester transfer protein)
- CPT1A (carnitine palmitoyltransferase 1A)
- CPT1B (carnitine palmitoyltransferase 1B)
- CPT2 (carnitine palmitoyltransferase 2)
- DGAT1 (diacylglycerol O-acyltransferase 1)
- DGAT2 (diacylglycerol O-acyltransferase 2)
- LIPA (lipase A, lysosomal acid type)
- LIPC (lipase C, hepatic type)
- LIPE (lipase E, hormone sensitive type)
- LIPF (lipase F, gastric type)
- LIPG (lipase G, endothelial type)
- LPL (lipoprotein lipase)
- MGLL (monoglyceride lipase)
- MOGAT1 (monoacylglycerol O-acyltransferase 1)
- MOGAT2 (monoacylglycerol O-acyltransferase 2)
- MOGAT3 (monoacylglycerol O-acyltransferase 3)
- MTTP (microsomal triglyceride transfer protein)
- P4HB (prolyl 4-hydroxylase subunit beta)
- PLB1 (phospholipase B1)
- PNLIP (pancreatic lipase)
- PNLIPRP1 (pancreatic lipase related protein 1)
- PNLIPRP2 (pancreatic lipase related protein 2 (gene/pseudogene))
- PNPLA3 (patatin like domain 3, 1-acylglycerol-3-phosphate O-acyltransferase)
- PNPLA4 (patatin like domain 4, phospholipase and triacylglycerol lipase)
- SLC27A1 (solute carrier family 27 member 1)

Link: http://www.hmdb.ca/metabolites/HMDB47437
